inflammatory response (GO:0006954)
Homo sapiens, miEAA, GO Annotations indirect mature

microRNAs (1522):
hsa-miR-548ah-3p, hsa-miR-6715b-5p, hsa-miR-4676-5p, hsa-miR-1321, hsa-miR-6514-3p, hsa-miR-567, hsa-miR-6830-3p, hsa-miR-6781-3p, hsa-miR-605-5p, hsa-miR-676-3p, hsa-miR-4774-3p, hsa-miR-6787-3p, hsa-miR-5196-3p, hsa-miR-4732-3p, hsa-miR-4458, hsa-miR-6090, hsa-miR-367-3p, hsa-miR-4638-5p, hsa-let-7a-2-3p, hsa-miR-1227-5p, hsa-miR-648, hsa-miR-4784, hsa-miR-6837-3p, hsa-miR-3622b-5p, hsa-miR-92a-2-5p,
hsa-miR-588, hsa-miR-2117, hsa-miR-6746-5p, hsa-miR-3127-3p, hsa-miR-4695-3p, hsa-miR-548bb-3p, hsa-miR-200c-3p, hsa-miR-744-5p, hsa-miR-1207-5p, hsa-miR-3616-5p, hsa-miR-6790-3p, hsa-miR-7-5p, hsa-miR-4739, hsa-miR-4300, hsa-miR-3173-3p, hsa-miR-4701-5p, hsa-miR-363-3p, hsa-miR-6731-5p, hsa-miR-5691, hsa-miR-4517, hsa-miR-421, hsa-miR-10b-5p, hsa-miR-1231, hsa-miR-4727-5p, hsa-miR-367-5p,
hsa-miR-4466, hsa-let-7a-5p, hsa-miR-185-5p, hsa-miR-497-5p, hsa-miR-630, hsa-miR-7-1-3p, hsa-miR-4536-5p, hsa-miR-9-3p, hsa-miR-1252-3p, hsa-miR-221-3p, hsa-miR-203a-5p, hsa-miR-8080, hsa-miR-4510, hsa-miR-4455, hsa-miR-6722-5p, hsa-miR-526a-5p, hsa-miR-512-3p, hsa-miR-6754-5p, hsa-miR-122-3p, hsa-miR-6780b-5p, hsa-miR-451a, hsa-miR-384, hsa-miR-543, hsa-miR-4694-3p, hsa-miR-548az-3p,
hsa-miR-4662b, hsa-miR-143-5p, hsa-miR-6506-5p, hsa-miR-4255, hsa-miR-6826-3p, hsa-miR-125b-5p, hsa-miR-4770, hsa-miR-92a-1-5p, hsa-miR-329-5p, hsa-miR-363-5p, hsa-miR-1179, hsa-miR-4727-3p, hsa-miR-4502, hsa-miR-30a-5p, hsa-miR-655-5p, hsa-miR-148b-3p, hsa-miR-548c-3p, hsa-miR-4724-5p, hsa-miR-149-5p, hsa-miR-942-5p, hsa-miR-759, hsa-miR-3184-5p, hsa-miR-4430, hsa-miR-374a-3p, hsa-miR-548g-3p,
hsa-miR-2110, hsa-miR-586, hsa-miR-455-3p, hsa-miR-4428, hsa-miR-30a-3p, hsa-miR-627-3p, hsa-miR-1976, hsa-miR-4485-5p, hsa-miR-548t-5p, hsa-miR-633, hsa-miR-1293, hsa-miR-508-5p, hsa-miR-375-3p, hsa-miR-3122, hsa-miR-1238-5p, hsa-miR-520b-3p, hsa-miR-4275, hsa-miR-504-3p, hsa-miR-3913-5p, hsa-miR-6883-3p, hsa-miR-224-3p, hsa-miR-1264, hsa-miR-3174, hsa-miR-3180, hsa-miR-4325,
hsa-miR-8054, hsa-miR-4540, hsa-miR-6819-5p, hsa-miR-5092, hsa-miR-323a-3p, hsa-miR-6726-5p, hsa-miR-26a-5p, hsa-miR-4257, hsa-miR-6878-5p, hsa-miR-4667-3p, hsa-miR-552-5p, hsa-miR-195-5p, hsa-miR-4329, hsa-miR-4279, hsa-miR-4733-5p, hsa-miR-3182, hsa-miR-1306-3p, hsa-miR-211-3p, hsa-miR-4662a-3p, hsa-miR-6515-3p, hsa-miR-532-3p, hsa-miR-4782-5p, hsa-miR-4319, hsa-miR-498-5p, hsa-miR-3126-3p,
hsa-miR-6777-5p, hsa-miR-373-3p, hsa-miR-27b-3p, hsa-miR-6859-5p, hsa-miR-3685, hsa-miR-451b, hsa-miR-3185, hsa-miR-6867-5p, hsa-miR-183-5p, hsa-miR-6884-3p, hsa-miR-550b-2-5p, hsa-miR-6758-5p, hsa-miR-8056, hsa-miR-548e-5p, hsa-miR-5572, hsa-miR-4798-5p, hsa-miR-520g-3p, hsa-miR-380-3p, hsa-miR-515-5p, hsa-miR-6844, hsa-miR-105-5p, hsa-miR-548s, hsa-miR-6729-3p, hsa-miR-4783-5p, hsa-miR-493-5p,
hsa-miR-6071, hsa-miR-3120-3p, hsa-miR-202-5p, hsa-miR-6889-5p, hsa-miR-5685, hsa-miR-4292, hsa-miR-4529-3p, hsa-miR-106a-5p, hsa-miR-3150b-3p, hsa-miR-4262, hsa-miR-4659b-3p, hsa-miR-891b, hsa-miR-555, hsa-miR-4722-5p, hsa-miR-323b-3p, hsa-miR-23c, hsa-miR-4420, hsa-miR-7855-5p, hsa-miR-1269a, hsa-miR-135a-3p, hsa-miR-345-5p, hsa-miR-216b-3p, hsa-miR-8079, hsa-miR-514a-3p, hsa-miR-1285-3p,
hsa-miR-335-3p, hsa-miR-4649-3p, hsa-miR-6733-5p, hsa-miR-3134, hsa-miR-6864-3p, hsa-miR-675-3p, hsa-miR-4744, hsa-miR-4644, hsa-miR-4436a, hsa-miR-6858-3p, hsa-miR-26b-3p, hsa-miR-4695-5p, hsa-miR-4472, hsa-miR-454-3p, hsa-miR-214-3p, hsa-miR-502-5p, hsa-miR-7154-3p, hsa-miR-192-3p, hsa-miR-4670-3p, hsa-miR-4509, hsa-miR-6782-5p, hsa-miR-6738-5p, hsa-miR-107, hsa-miR-548ao-3p, hsa-miR-520e-3p,
hsa-miR-3183, hsa-miR-19b-3p, hsa-miR-4295, hsa-miR-4789-3p, hsa-miR-1204, hsa-miR-877-5p, hsa-miR-34b-3p, hsa-miR-214-5p, hsa-miR-5008-3p, hsa-miR-3976, hsa-miR-6086, hsa-miR-4777-5p, hsa-miR-1277-5p, hsa-miR-200b-3p, hsa-miR-592, hsa-miR-6088, hsa-miR-6827-5p, hsa-miR-1225-5p, hsa-miR-5680, hsa-miR-3942-3p, hsa-miR-6736-5p, hsa-miR-4645-5p, hsa-miR-6778-5p, hsa-miR-4786-3p, hsa-miR-5192,
hsa-miR-3908, hsa-miR-1911-3p, hsa-miR-5010-5p, hsa-miR-1238-3p, hsa-miR-488-3p, hsa-miR-615-3p, hsa-miR-6762-3p, hsa-miR-4728-5p, hsa-miR-1292-3p, hsa-miR-2278, hsa-miR-922, hsa-miR-4450, hsa-miR-203a-3p, hsa-miR-150-5p, hsa-miR-3688-3p, hsa-miR-4692, hsa-miR-616-5p, hsa-miR-6514-5p, hsa-miR-548j-3p, hsa-miR-4756-3p, hsa-miR-4668-5p, hsa-miR-4640-5p, hsa-miR-106a-3p, hsa-miR-4729, hsa-miR-6886-3p,
hsa-miR-4778-5p, hsa-miR-2681-5p, hsa-miR-6792-3p, hsa-miR-4309, hsa-miR-5582-5p, hsa-miR-548p, hsa-miR-657, hsa-miR-1288-5p, hsa-miR-4761-5p, hsa-miR-4433b-3p, hsa-miR-422a, hsa-miR-6829-3p, hsa-miR-6750-5p, hsa-miR-3666, hsa-miR-516b-5p, hsa-miR-1226-3p, hsa-miR-6887-3p, hsa-miR-3680-5p, hsa-miR-3145-5p, hsa-miR-30c-2-3p, hsa-miR-4426, hsa-miR-4260, hsa-miR-21-5p, hsa-miR-6839-5p, hsa-miR-548l,
hsa-miR-219a-1-3p, hsa-miR-1913, hsa-miR-488-5p, hsa-miR-522-5p, hsa-miR-4639-3p, hsa-miR-140-5p, hsa-miR-6740-3p, hsa-miR-593-3p, hsa-miR-5189-5p, hsa-miR-3974, hsa-miR-6804-5p, hsa-let-7b-5p, hsa-miR-4271, hsa-miR-26b-5p, hsa-miR-205-5p, hsa-miR-466, hsa-miR-6134, hsa-miR-297, hsa-miR-1275, hsa-miR-103a-2-5p, hsa-miR-1304-5p, hsa-miR-423-5p, hsa-miR-142-5p, hsa-miR-6792-5p, hsa-miR-130a-5p,
hsa-miR-6883-5p, hsa-miR-5698, hsa-miR-4753-3p, hsa-miR-4755-5p, hsa-miR-6072, hsa-miR-6503-5p, hsa-miR-4663, hsa-miR-320c, hsa-miR-8084, hsa-miR-3686, hsa-miR-212-5p, hsa-miR-495-3p, hsa-miR-5009-3p, hsa-miR-215-5p, hsa-miR-6756-5p, hsa-miR-6865-5p, hsa-miR-197-3p, hsa-miR-6799-5p, hsa-miR-3194-5p, hsa-miR-361-3p, hsa-miR-3672, hsa-miR-3664-3p, hsa-miR-4713-5p, hsa-miR-452-3p, hsa-miR-324-3p,
hsa-miR-6753-5p, hsa-miR-5584-5p, hsa-miR-3912-3p, hsa-miR-1972, hsa-miR-34c-3p, hsa-miR-3655, hsa-miR-3529-5p, hsa-miR-1307-3p, hsa-miR-6856-3p, hsa-miR-455-5p, hsa-miR-660-5p, hsa-miR-4284, hsa-miR-632, hsa-miR-4465, hsa-miR-523-5p, hsa-miR-652-5p, hsa-miR-548am-3p, hsa-miR-1237-3p, hsa-miR-2115-3p, hsa-miR-501-5p, hsa-miR-3613-5p, hsa-miR-4649-5p, hsa-miR-7977, hsa-miR-6809-3p, hsa-miR-3529-3p,
hsa-miR-548h-3p, hsa-miR-7976, hsa-miR-3680-3p, hsa-miR-663a, hsa-miR-549a-3p, hsa-miR-6771-5p, hsa-miR-450a-2-3p, hsa-miR-302a-3p, hsa-miR-4528, hsa-miR-6764-5p, hsa-miR-3064-3p, hsa-miR-4481, hsa-miR-1260b, hsa-miR-1273h-5p, hsa-miR-196a-5p, hsa-miR-3689f, hsa-miR-3177-5p, hsa-miR-371b-5p, hsa-miR-548ax, hsa-miR-518e-5p, hsa-miR-7150, hsa-miR-376a-3p, hsa-miR-197-5p, hsa-miR-3175, hsa-miR-4723-3p,
hsa-miR-6720-5p, hsa-miR-5089-5p, hsa-miR-3074-5p, hsa-miR-8485, hsa-miR-6872-3p, hsa-miR-561-3p, hsa-miR-3665, hsa-miR-223-5p, hsa-miR-548aj-3p, hsa-miR-6510-3p, hsa-miR-767-5p, hsa-miR-128-3p, hsa-miR-4720-3p, hsa-miR-30b-5p, hsa-miR-548e-3p, hsa-miR-940, hsa-miR-3136-5p, hsa-miR-22-5p, hsa-miR-4711-3p, hsa-miR-4677-3p, hsa-miR-637, hsa-miR-199a-3p, hsa-miR-3934-3p, hsa-miR-5588-5p, hsa-miR-128-2-5p,
hsa-miR-4282, hsa-miR-379-3p, hsa-miR-509-3-5p, hsa-miR-3188, hsa-miR-550a-3p, hsa-miR-126-5p, hsa-miR-4749-5p, hsa-miR-6796-3p, hsa-miR-6825-5p, hsa-miR-215-3p, hsa-miR-365b-5p, hsa-miR-769-5p, hsa-miR-4301, hsa-miR-490-5p, hsa-miR-3689a-5p, hsa-miR-4251, hsa-miR-101-5p, hsa-miR-764, hsa-miR-6868-3p, hsa-miR-449a, hsa-miR-136-5p, hsa-miR-7157-3p, hsa-miR-146a-5p, hsa-miR-4286, hsa-miR-6516-3p,
hsa-miR-6820-5p, hsa-miR-6802-3p, hsa-miR-3677-5p, hsa-miR-3659, hsa-miR-6875-5p, hsa-miR-3128, hsa-miR-933, hsa-miR-7162-3p, hsa-miR-4745-5p, hsa-miR-4667-5p, hsa-miR-186-5p, hsa-miR-885-5p, hsa-miR-4726-5p, hsa-miR-6508-5p, hsa-miR-6730-5p, hsa-miR-4786-5p, hsa-miR-6827-3p, hsa-miR-16-2-3p, hsa-miR-6881-3p, hsa-miR-593-5p, hsa-miR-1226-5p, hsa-miR-541-3p, hsa-miR-4659b-5p, hsa-miR-522-3p, hsa-miR-1470,
hsa-miR-3149, hsa-miR-6852-3p, hsa-miR-6822-5p, hsa-miR-1468-3p, hsa-miR-186-3p, hsa-miR-16-5p, hsa-miR-1304-3p, hsa-miR-4701-3p, hsa-miR-6832-3p, hsa-miR-6751-3p, hsa-miR-574-3p, hsa-miR-206, hsa-miR-15a-3p, hsa-miR-106b-3p, hsa-miR-4659a-5p, hsa-miR-4738-3p, hsa-miR-7151-3p, hsa-miR-4516, hsa-miR-4716-3p, hsa-miR-573, hsa-miR-6763-5p, hsa-miR-326, hsa-miR-4665-5p, hsa-miR-342-3p, hsa-miR-8089,
hsa-miR-6805-3p, hsa-miR-365b-3p, hsa-miR-4731-5p, hsa-miR-4498, hsa-miR-7847-3p, hsa-miR-651-5p, hsa-miR-1303, hsa-miR-219a-2-3p, hsa-miR-4801, hsa-miR-5706, hsa-miR-1247-3p, hsa-miR-612, hsa-miR-1257, hsa-miR-19a-3p, hsa-miR-6845-3p, hsa-miR-6810-5p, hsa-miR-4774-5p, hsa-miR-5194, hsa-miR-4768-5p, hsa-miR-4720-5p, hsa-miR-1178-5p, hsa-miR-6747-3p, hsa-miR-6818-3p, hsa-miR-873-3p, hsa-miR-650,
hsa-miR-874-5p, hsa-miR-5586-3p, hsa-miR-423-3p, hsa-miR-6752-3p, hsa-miR-590-5p, hsa-miR-556-3p, hsa-miR-486-5p, hsa-miR-3143, hsa-miR-3121-5p, hsa-miR-6893-5p, hsa-miR-6770-5p, hsa-miR-449b-5p, hsa-miR-3145-3p, hsa-miR-370-5p, hsa-miR-330-3p, hsa-miR-379-5p, hsa-miR-33b-3p, hsa-miR-4710, hsa-miR-6516-5p, hsa-miR-2052, hsa-miR-92a-3p, hsa-miR-3162-3p, hsa-miR-4797-5p, hsa-miR-5694, hsa-miR-4525,
hsa-miR-519b-3p, hsa-miR-146b-5p, hsa-miR-505-3p, hsa-miR-7158-5p, hsa-miR-3611, hsa-miR-196a-3p, hsa-miR-499b-5p, hsa-miR-6816-3p, hsa-miR-580-3p, hsa-miR-378a-3p, hsa-miR-98-5p, hsa-miR-96-5p, hsa-miR-181b-5p, hsa-miR-25-3p, hsa-miR-6834-5p, hsa-miR-6513-5p, hsa-miR-5703, hsa-miR-7152-3p, hsa-miR-513c-5p, hsa-miR-629-5p, hsa-miR-5010-3p, hsa-miR-617, hsa-miR-516a-5p, hsa-miR-4434, hsa-miR-6081,
hsa-let-7f-5p, hsa-miR-520a-3p, hsa-miR-1827, hsa-miR-4311, hsa-miR-4758-5p, hsa-miR-494-5p, hsa-miR-6789-3p, hsa-miR-4645-3p, hsa-miR-7113-3p, hsa-miR-2276-5p, hsa-miR-4491, hsa-miR-8081, hsa-miR-5186, hsa-miR-15b-5p, hsa-miR-3919, hsa-miR-365a-5p, hsa-miR-3165, hsa-miR-3927-5p, hsa-miR-195-3p, hsa-miR-6739-5p, hsa-miR-1181, hsa-miR-608, hsa-miR-6785-5p, hsa-miR-320a-3p, hsa-miR-7975,
hsa-miR-153-3p, hsa-miR-148a-3p, hsa-miR-6835-3p, hsa-miR-4655-5p, hsa-miR-519e-3p, hsa-miR-671-5p, hsa-miR-6888-5p, hsa-miR-3678-3p, hsa-miR-493-3p, hsa-miR-4266, hsa-miR-377-5p, hsa-miR-3139, hsa-miR-4490, hsa-miR-6877-5p, hsa-miR-187-5p, hsa-miR-6876-5p, hsa-miR-6868-5p, hsa-miR-6860, hsa-miR-374c-5p, hsa-miR-3120-5p, hsa-miR-6780a-3p, hsa-miR-4495, hsa-miR-6823-5p, hsa-miR-1206, hsa-miR-6758-3p,
hsa-miR-1184, hsa-miR-4651, hsa-miR-610, hsa-miR-328-5p, hsa-miR-345-3p, hsa-miR-3689b-5p, hsa-miR-302d-3p, hsa-miR-519a-5p, hsa-miR-5089-3p, hsa-miR-4294, hsa-miR-6798-5p, hsa-miR-5585-5p, hsa-miR-3156-3p, hsa-miR-6131, hsa-miR-193a-3p, hsa-miR-6778-3p, hsa-miR-211-5p, hsa-miR-223-3p, hsa-miR-137-3p, hsa-miR-6871-3p, hsa-miR-887-5p, hsa-miR-6766-5p, hsa-miR-6880-5p, hsa-miR-6843-3p, hsa-miR-139-3p,
hsa-miR-224-5p, hsa-miR-95-5p, hsa-miR-138-2-3p, hsa-miR-670-5p, hsa-miR-5004-5p, hsa-let-7c-3p, hsa-miR-3187-3p, hsa-miR-4478, hsa-miR-182-3p, hsa-miR-1229-3p, hsa-miR-642a-3p, hsa-miR-6074, hsa-miR-151a-3p, hsa-miR-3187-5p, hsa-miR-579-3p, hsa-miR-28-5p, hsa-miR-144-3p, hsa-miR-362-3p, hsa-miR-7110-3p, hsa-miR-4511, hsa-miR-376b-3p, hsa-miR-5003-5p, hsa-miR-4793-3p, hsa-miR-6500-3p, hsa-miR-5700,
hsa-miR-6722-3p, hsa-miR-6800-3p, hsa-miR-4749-3p, hsa-miR-6749-3p, hsa-miR-7-2-3p, hsa-miR-4276, hsa-miR-6504-3p, hsa-miR-8052, hsa-miR-6887-5p, hsa-miR-24-3p, hsa-miR-920, hsa-miR-6130, hsa-miR-187-3p, hsa-miR-365a-3p, hsa-miR-4685-5p, hsa-miR-548aq-3p, hsa-miR-4696, hsa-miR-7703, hsa-miR-6512-5p, hsa-miR-4799-3p, hsa-miR-1227-3p, hsa-miR-8055, hsa-miR-4476, hsa-miR-485-3p, hsa-miR-219b-3p,
hsa-miR-5000-3p, hsa-miR-3689a-3p, hsa-miR-526b-5p, hsa-miR-411-3p, hsa-miR-3130-5p, hsa-miR-4779, hsa-miR-6875-3p, hsa-miR-381-3p, hsa-miR-31-5p, hsa-miR-6791-3p, hsa-miR-520f-5p, hsa-miR-509-5p, hsa-miR-1471, hsa-miR-2467-3p, hsa-miR-4802-3p, hsa-miR-574-5p, hsa-miR-548a-3p, hsa-miR-3622a-3p, hsa-miR-3121-3p, hsa-miR-527, hsa-miR-6879-3p, hsa-miR-4680-5p, hsa-miR-6124, hsa-miR-652-3p, hsa-miR-6165,
hsa-miR-548d-3p, hsa-miR-149-3p, hsa-miR-548az-5p, hsa-miR-129-5p, hsa-miR-4263, hsa-miR-744-3p, hsa-miR-512-5p, hsa-miR-101-3p, hsa-miR-6777-3p, hsa-let-7e-5p, hsa-miR-6728-3p, hsa-miR-452-5p, hsa-miR-6813-3p, hsa-miR-6815-5p, hsa-miR-3614-5p, hsa-miR-6814-5p, hsa-miR-1299, hsa-miR-338-3p, hsa-miR-4756-5p, hsa-miR-7111-3p, hsa-miR-4326, hsa-miR-6812-5p, hsa-miR-6870-3p, hsa-miR-325, hsa-miR-3158-5p,
hsa-miR-154-5p, hsa-miR-519a-3p, hsa-miR-676-5p, hsa-miR-526b-3p, hsa-miR-1295b-5p, hsa-miR-25-5p, hsa-miR-382-3p, hsa-miR-29a-3p, hsa-miR-4281, hsa-miR-6507-5p, hsa-miR-1294, hsa-miR-8057, hsa-miR-4653-3p, hsa-miR-1229-5p, hsa-miR-5003-3p, hsa-miR-6501-3p, hsa-miR-4441, hsa-miR-5695, hsa-miR-587, hsa-miR-4672, hsa-miR-766-5p, hsa-miR-204-5p, hsa-miR-7153-3p, hsa-miR-544b, hsa-miR-4757-5p,
hsa-miR-6499-3p, hsa-miR-143-3p, hsa-miR-766-3p, hsa-miR-6894-3p, hsa-miR-6884-5p, hsa-miR-222-3p, hsa-miR-8063, hsa-miR-369-3p, hsa-miR-1260a, hsa-miR-6757-3p, hsa-miR-4775, hsa-miR-383-3p, hsa-miR-6754-3p, hsa-miR-6794-5p, hsa-miR-4804-3p, hsa-miR-3622b-3p, hsa-miR-382-5p, hsa-miR-4273, hsa-miR-548x-3p, hsa-miR-19a-5p, hsa-miR-6737-3p, hsa-miR-500a-5p, hsa-miR-411-5p, hsa-miR-7155-5p, hsa-miR-302f,
hsa-miR-4680-3p, hsa-miR-487b-3p, hsa-miR-6129, hsa-miR-3119, hsa-miR-6765-3p, hsa-miR-499a-3p, hsa-miR-4308, hsa-miR-1233-5p, hsa-miR-625-5p, hsa-miR-198, hsa-miR-4776-3p, hsa-miR-1915-3p, hsa-miR-302a-5p, hsa-miR-216a-5p, hsa-miR-3692-5p, hsa-miR-6891-5p, hsa-miR-99a-5p, hsa-miR-145-5p, hsa-miR-6734-3p, hsa-miR-6762-5p, hsa-miR-3658, hsa-miR-200c-5p, hsa-miR-30c-5p, hsa-miR-132-3p, hsa-miR-6743-5p,
hsa-miR-6768-5p, hsa-miR-548u, hsa-miR-4477b, hsa-miR-6769b-3p, hsa-miR-4687-3p, hsa-miR-372-3p, hsa-miR-4743-3p, hsa-miR-1265, hsa-let-7f-2-3p, hsa-miR-378j, hsa-miR-4647, hsa-miR-619-5p, hsa-miR-191-5p, hsa-miR-1297, hsa-miR-6797-5p, hsa-miR-4679, hsa-miR-6870-5p, hsa-miR-191-3p, hsa-miR-1200, hsa-miR-6744-3p, hsa-miR-378a-5p, hsa-miR-5006-3p, hsa-miR-122-5p, hsa-miR-6817-5p, hsa-miR-1199-5p,
hsa-miR-661, hsa-miR-8068, hsa-miR-924, hsa-miR-199b-5p, hsa-miR-6808-3p, hsa-miR-17-3p, hsa-miR-5692c, hsa-miR-548av-5p, hsa-miR-3199, hsa-miR-4533, hsa-miR-3920, hsa-miR-1281, hsa-miR-6741-3p, hsa-miR-4793-5p, hsa-miR-1912-3p, hsa-miR-371a-5p, hsa-miR-5196-5p, hsa-miR-127-5p, hsa-miR-4685-3p, hsa-miR-4706, hsa-miR-136-3p, hsa-miR-2277-3p, hsa-miR-181a-5p, hsa-miR-513a-5p, hsa-miR-140-3p,
hsa-miR-146b-3p, hsa-miR-514b-5p, hsa-miR-4684-5p, hsa-miR-4462, hsa-miR-1261, hsa-miR-3934-5p, hsa-miR-7113-5p, hsa-miR-138-5p, hsa-miR-6857-5p, hsa-miR-342-5p, hsa-miR-514b-3p, hsa-miR-10a-5p, hsa-miR-4448, hsa-miR-6888-3p, hsa-miR-670-3p, hsa-miR-5688, hsa-miR-3689c, hsa-miR-6761-5p, hsa-miR-3116, hsa-miR-4486, hsa-miR-1289, hsa-miR-4427, hsa-miR-20b-5p, hsa-miR-1910-3p, hsa-miR-6747-5p,
hsa-miR-300, hsa-miR-139-5p, hsa-miR-4683, hsa-miR-181c-3p, hsa-miR-6720-3p, hsa-miR-1185-1-3p, hsa-miR-5011-5p, hsa-miR-651-3p, hsa-miR-3929, hsa-miR-5697, hsa-miR-4689, hsa-miR-5681a, hsa-miR-4433a-3p, hsa-miR-3152-3p, hsa-miR-519b-5p, hsa-miR-4755-3p, hsa-miR-4725-3p, hsa-miR-4716-5p, hsa-miR-6812-3p, hsa-miR-1909-3p, hsa-miR-5589-5p, hsa-miR-3671, hsa-miR-6133, hsa-miR-3606-3p, hsa-miR-3132,
hsa-miR-29c-3p, hsa-miR-3153, hsa-miR-4524a-5p, hsa-miR-8067, hsa-miR-374a-5p, hsa-miR-518d-5p, hsa-miR-410-5p, hsa-miR-4742-3p, hsa-miR-545-3p, hsa-miR-4269, hsa-miR-921, hsa-miR-3928-3p, hsa-miR-6511b-5p, hsa-miR-4764-3p, hsa-miR-302b-5p, hsa-miR-542-3p, hsa-miR-4514, hsa-miR-6891-3p, hsa-miR-4305, hsa-miR-4787-3p, hsa-miR-126-3p, hsa-miR-4722-3p, hsa-miR-1276, hsa-miR-1286, hsa-miR-510-3p,
hsa-miR-874-3p, hsa-miR-3916, hsa-miR-4254, hsa-miR-3156-5p, hsa-miR-6867-3p, hsa-miR-6795-5p, hsa-miR-6513-3p, hsa-miR-494-3p, hsa-miR-520d-5p, hsa-miR-1271-5p, hsa-miR-658, hsa-miR-3126-5p, hsa-miR-339-5p, hsa-miR-486-3p, hsa-miR-770-5p, hsa-miR-889-3p, hsa-miR-6809-5p, hsa-miR-5007-5p, hsa-miR-6869-5p, hsa-miR-6791-5p, hsa-miR-4657, hsa-miR-3127-5p, hsa-miR-511-3p, hsa-miR-449b-3p, hsa-miR-1262,
hsa-miR-548av-3p, hsa-miR-6794-3p, hsa-miR-6734-5p, hsa-miR-4673, hsa-miR-6756-3p, hsa-miR-642a-5p, hsa-miR-7845-5p, hsa-miR-100-5p, hsa-miR-128-1-5p, hsa-miR-4527, hsa-miR-132-5p, hsa-miR-4529-5p, hsa-miR-18a-3p, hsa-miR-30e-5p, hsa-miR-6894-5p, hsa-miR-4306, hsa-miR-4293, hsa-miR-7156-3p, hsa-miR-524-5p, hsa-miR-6857-3p, hsa-miR-1205, hsa-miR-562, hsa-miR-377-3p, hsa-miR-6821-3p, hsa-miR-548ae-3p,
hsa-miR-5591-5p, hsa-miR-1178-3p, hsa-miR-548n, hsa-miR-1185-2-3p, hsa-miR-4736, hsa-miR-182-5p, hsa-miR-518a-5p, hsa-miR-4289, hsa-miR-338-5p, hsa-miR-6821-5p, hsa-miR-6511a-5p, hsa-miR-330-5p, hsa-miR-4678, hsa-miR-583, hsa-miR-3140-3p, hsa-miR-4746-3p, hsa-miR-425-3p, hsa-miR-548ah-5p, hsa-miR-29b-2-5p, hsa-miR-1267, hsa-miR-4659a-3p, hsa-miR-6889-3p, hsa-miR-4778-3p, hsa-miR-7856-5p, hsa-miR-491-5p,
hsa-miR-6852-5p, hsa-miR-331-5p, hsa-let-7c-5p, hsa-miR-361-5p, hsa-miR-4726-3p, hsa-miR-181b-3p, hsa-miR-513b-5p, hsa-miR-6769b-5p, hsa-miR-4482-5p, hsa-miR-6079, hsa-miR-6733-3p, hsa-miR-4750-3p, hsa-miR-4799-5p, hsa-miR-4688, hsa-miR-299-3p, hsa-miR-591, hsa-miR-4677-5p, hsa-miR-939-5p, hsa-miR-6083, hsa-miR-519d-5p, hsa-miR-450a-1-3p, hsa-miR-3133, hsa-miR-3662, hsa-miR-6512-3p, hsa-miR-412-3p,
hsa-miR-765, hsa-miR-3179, hsa-miR-4432, hsa-miR-6832-5p, hsa-miR-1914-3p, hsa-miR-6865-3p, hsa-miR-374c-3p, hsa-miR-4483, hsa-miR-15a-5p, hsa-miR-6508-3p, hsa-miR-6856-5p, hsa-miR-6127, hsa-miR-629-3p, hsa-miR-6509-5p, hsa-miR-1306-5p, hsa-miR-302d-5p, hsa-miR-20a-5p, hsa-miR-6840-3p, hsa-miR-499b-3p, hsa-miR-4534, hsa-miR-125a-5p, hsa-miR-4423-5p, hsa-miR-6800-5p, hsa-miR-6773-3p, hsa-miR-548ac,
hsa-miR-548aw, hsa-miR-3191-5p, hsa-miR-520c-5p, hsa-miR-5692b, hsa-miR-8082, hsa-miR-29b-3p, hsa-miR-7151-5p, hsa-miR-23a-3p, hsa-miR-532-5p, hsa-miR-29a-5p, hsa-miR-4539, hsa-miR-3975, hsa-miR-519c-3p, hsa-miR-5693, hsa-miR-124-5p, hsa-miR-5590-5p, hsa-miR-5190, hsa-miR-548ao-5p, hsa-miR-155-3p, hsa-miR-511-5p, hsa-miR-6838-5p, hsa-miR-106b-5p, hsa-miR-7161-5p, hsa-miR-1180-3p, hsa-miR-196b-5p,
hsa-miR-6873-5p, hsa-miR-8064, hsa-miR-324-5p, hsa-miR-302c-3p, hsa-miR-6838-3p, hsa-miR-3664-5p, hsa-miR-4460, hsa-miR-3663-5p, hsa-miR-3200-5p, hsa-miR-6859-3p, hsa-miR-4699-5p, hsa-miR-6853-5p, hsa-miR-4513, hsa-miR-539-5p, hsa-miR-3140-5p, hsa-miR-7515, hsa-miR-548ar-3p, hsa-miR-599, hsa-miR-4261, hsa-miR-660-3p, hsa-miR-1295b-3p, hsa-miR-4524b-3p, hsa-miR-3909, hsa-miR-3125, hsa-miR-551b-5p,
hsa-miR-155-5p, hsa-miR-301a-3p, hsa-miR-6732-3p, hsa-miR-6816-5p, hsa-miR-627-5p, hsa-miR-887-3p, hsa-miR-3161, hsa-miR-181d-3p, hsa-miR-4499, hsa-miR-130a-3p, hsa-miR-646, hsa-miR-4328, hsa-miR-5581-3p, hsa-miR-4682, hsa-miR-3124-3p, hsa-miR-6833-3p, hsa-miR-4642, hsa-miR-4742-5p, hsa-miR-4796-5p, hsa-miR-4640-3p, hsa-miR-18a-5p, hsa-miR-513a-3p, hsa-miR-6783-5p, hsa-miR-4320, hsa-miR-4708-5p,
hsa-miR-4723-5p, hsa-miR-1193, hsa-miR-181b-2-3p, hsa-miR-628-3p, hsa-miR-4707-3p, hsa-miR-92b-3p, hsa-miR-4530, hsa-miR-340-5p, hsa-miR-675-5p, hsa-miR-4633-5p, hsa-miR-7111-5p, hsa-miR-17-5p, hsa-miR-495-5p, hsa-miR-16-1-3p, hsa-miR-5193, hsa-miR-1253, hsa-miR-22-3p, hsa-miR-216a-3p, hsa-miR-3152-5p, hsa-miR-4748, hsa-miR-4447, hsa-miR-190a-3p, hsa-miR-6847-3p, hsa-miR-7106-5p, hsa-miR-6788-5p,
hsa-miR-3194-3p, hsa-miR-1183, hsa-miR-6848-3p, hsa-miR-4438, hsa-miR-4270, hsa-miR-1282, hsa-miR-939-3p, hsa-miR-541-5p, hsa-miR-510-5p, hsa-miR-8085, hsa-miR-4766-5p, hsa-miR-19b-2-5p, hsa-miR-3941, hsa-miR-4735-5p, hsa-miR-6851-5p, hsa-miR-96-3p, hsa-miR-9-5p, hsa-miR-3173-5p, hsa-miR-5588-3p, hsa-miR-4503, hsa-miR-3135b, hsa-miR-30b-3p, hsa-miR-193b-3p, hsa-miR-29b-1-5p, hsa-miR-4500,
hsa-miR-450b-5p, hsa-miR-4424, hsa-miR-3942-5p, hsa-miR-2116-3p, hsa-miR-3689e, hsa-miR-4433a-5p, hsa-miR-1284, hsa-miR-7114-3p, hsa-miR-7156-5p, hsa-miR-500a-3p, hsa-miR-194-5p, hsa-miR-4731-3p, hsa-miR-3196, hsa-miR-3151-5p, hsa-miR-6780a-5p, hsa-miR-3154, hsa-miR-6807-5p, hsa-miR-181d-5p, hsa-miR-202-3p, hsa-miR-4252, hsa-miR-218-5p, hsa-miR-200a-3p, hsa-miR-6854-5p, hsa-miR-4316, hsa-miR-125a-3p,
hsa-miR-6847-5p, hsa-miR-6760-5p, hsa-miR-2054, hsa-miR-514a-5p, hsa-miR-5696, hsa-miR-877-3p, hsa-miR-4796-3p, hsa-miR-578, hsa-miR-6811-5p, hsa-miR-7850-5p, hsa-miR-1-3p, hsa-miR-2467-5p, hsa-miR-595, hsa-miR-127-3p, hsa-miR-4747-5p, hsa-miR-4781-3p, hsa-miR-4302, hsa-miR-4698, hsa-miR-506-5p, hsa-miR-6745, hsa-miR-548b-3p, hsa-miR-6507-3p, hsa-miR-124-3p, hsa-miR-3667-3p, hsa-let-7i-5p,
hsa-miR-4537, hsa-miR-1250-3p, hsa-miR-640, hsa-miR-665, hsa-miR-1234-3p, hsa-miR-4662a-5p, hsa-miR-4652-3p, hsa-miR-519e-5p, hsa-miR-1273h-3p, hsa-miR-4690-3p, hsa-miR-4524b-5p, hsa-miR-99b-5p, hsa-miR-4303, hsa-miR-5580-3p, hsa-miR-642b-5p, hsa-miR-6755-5p, hsa-miR-548z, hsa-miR-6885-3p, hsa-miR-570-3p, hsa-miR-654-5p, hsa-miR-1245a, hsa-miR-2116-5p, hsa-miR-513b-3p, hsa-miR-4504, hsa-miR-6811-3p,
hsa-miR-2392, hsa-miR-508-3p, hsa-miR-302c-5p, hsa-miR-188-5p, hsa-miR-5582-3p, hsa-miR-4439, hsa-miR-5093, hsa-miR-548au-3p, hsa-miR-500b-3p, hsa-miR-183-3p, hsa-miR-3150a-3p, hsa-miR-4469, hsa-miR-3915, hsa-miR-624-3p, hsa-miR-6858-5p, hsa-miR-4643, hsa-miR-503-3p, hsa-miR-1224-3p, hsa-miR-6855-3p, hsa-miR-1208, hsa-miR-1256, hsa-miR-192-5p, hsa-miR-1236-3p, hsa-miR-1908-3p, hsa-miR-21-3p,
hsa-miR-4666a-3p, hsa-miR-548v, hsa-miR-4324, hsa-miR-9500, hsa-miR-3689b-3p, hsa-miR-4464, hsa-miR-518f-5p, hsa-miR-4418, hsa-miR-1343-5p, hsa-miR-4487, hsa-miR-3155a, hsa-miR-513c-3p, hsa-miR-6795-3p, hsa-miR-454-5p, hsa-miR-4762-3p, hsa-miR-3198, hsa-miR-664b-3p, hsa-miR-515-3p, hsa-miR-6716-5p, hsa-miR-3609, hsa-miR-6839-3p, hsa-miR-199a-5p, hsa-miR-891a-3p, hsa-miR-302e, hsa-miR-4751,
hsa-miR-103a-3p, hsa-miR-3065-5p, hsa-miR-6769a-5p, hsa-miR-3162-5p, hsa-miR-100-3p, hsa-miR-520d-3p, hsa-miR-3180-3p, hsa-miR-3977, hsa-miR-6845-5p, hsa-miR-5001-5p, hsa-miR-23a-5p, hsa-miR-23b-3p, hsa-miR-485-5p, hsa-miR-7702, hsa-miR-346, hsa-miR-3667-5p, hsa-miR-146a-3p, hsa-miR-4287, hsa-miR-4768-3p, hsa-miR-582-5p, hsa-miR-2682-3p, hsa-miR-718, hsa-miR-130b-5p, hsa-miR-27a-3p, hsa-miR-6849-3p,
hsa-miR-4703-5p, hsa-miR-4288, hsa-miR-371b-3p, hsa-miR-557, hsa-miR-4686, hsa-miR-27b-5p, hsa-miR-6501-5p, hsa-miR-8058, hsa-miR-556-5p, hsa-miR-8083, hsa-miR-4492, hsa-miR-4477a, hsa-miR-942-3p, hsa-miR-622, hsa-miR-576-5p, hsa-miR-328-3p, hsa-miR-6892-3p, hsa-miR-4700-5p, hsa-miR-3978, hsa-miR-3652, hsa-miR-1252-5p, hsa-miR-6729-5p, hsa-miR-3689d, hsa-miR-571, hsa-miR-133b,
hsa-miR-34a-5p, hsa-miR-301b-3p, hsa-miR-6737-5p, hsa-miR-3192-3p, hsa-miR-4435, hsa-miR-618, hsa-let-7d-5p, hsa-miR-3613-3p, hsa-miR-6760-3p, hsa-miR-943, hsa-miR-374b-5p, hsa-miR-6776-5p, hsa-miR-3202, hsa-miR-6742-3p, hsa-miR-1269b, hsa-miR-181c-5p, hsa-miR-6890-3p, hsa-miR-3163, hsa-miR-5586-5p, hsa-miR-5088-3p, hsa-miR-1199-3p, hsa-miR-7160-5p, hsa-miR-4664-5p, hsa-miR-503-5p, hsa-miR-4719,
hsa-miR-616-3p, hsa-miR-4764-5p, hsa-miR-3612, hsa-miR-5587-5p, hsa-miR-4769-3p, hsa-miR-335-5p, hsa-miR-558, hsa-miR-544a, hsa-miR-4789-5p, hsa-miR-30c-1-3p, hsa-miR-7973, hsa-miR-373-5p, hsa-miR-4795-5p, hsa-miR-484, hsa-miR-656-3p, hsa-miR-6895-3p, hsa-miR-6866-3p, hsa-miR-762, hsa-miR-483-5p, hsa-miR-603, hsa-miR-6866-5p, hsa-miR-3160-3p, hsa-miR-1180-5p, hsa-miR-1228-3p, hsa-miR-938,
hsa-miR-6799-3p, hsa-miR-93-5p, hsa-miR-2355-3p, hsa-miR-937-5p, hsa-miR-519c-5p, hsa-miR-6878-3p, hsa-miR-4520-2-3p, hsa-miR-6796-5p, hsa-miR-329-3p, hsa-miR-577, hsa-miR-4763-3p, hsa-miR-4766-3p, hsa-miR-5692a, hsa-miR-4468, hsa-miR-5087, hsa-miR-6854-3p, hsa-miR-302b-3p, hsa-miR-32-5p, hsa-miR-4446-5p, hsa-miR-130b-3p, hsa-miR-3674, hsa-miR-4522, hsa-let-7g-5p, hsa-miR-520h, hsa-miR-433-3p,
hsa-miR-548k, hsa-miR-19b-1-5p, hsa-miR-188-3p, hsa-miR-4524a-3p, hsa-miR-873-5p, hsa-miR-507, hsa-miR-337-3p, hsa-miR-429, hsa-miR-572, hsa-miR-3065-3p, hsa-miR-93-3p, hsa-miR-4691-5p, hsa-miR-3681-3p, hsa-miR-7107-5p, hsa-miR-135b-3p, hsa-miR-133a-3p, hsa-miR-483-3p, hsa-miR-141-5p, hsa-miR-3605-5p, hsa-miR-4772-3p, hsa-miR-5583-3p, hsa-miR-888-3p, hsa-miR-708-5p, hsa-miR-4709-5p, hsa-miR-3924,
hsa-miR-4454, hsa-miR-4463, hsa-miR-6727-3p, hsa-miR-642b-3p, hsa-miR-6077, hsa-miR-7152-5p, hsa-miR-6742-5p, hsa-miR-520c-3p, hsa-miR-655-3p, hsa-miR-4798-3p, hsa-miR-3155b, hsa-miR-5009-5p, hsa-miR-548m, hsa-miR-1249-5p, hsa-miR-339-3p, hsa-let-7g-3p, hsa-miR-6873-3p, hsa-miR-548f-3p, hsa-miR-3691-3p, hsa-miR-4637, hsa-miR-5684, hsa-miR-590-3p, hsa-miR-4699-3p, hsa-miR-6817-3p, hsa-miR-6837-5p,
hsa-miR-142-3p, hsa-miR-6779-5p, hsa-miR-3650, hsa-miR-424-5p, hsa-miR-4733-3p, hsa-miR-2681-3p, hsa-miR-1248, hsa-miR-8071, hsa-miR-410-3p, hsa-miR-4456, hsa-miR-1224-5p, hsa-miR-519d-3p, hsa-miR-517-5p, hsa-miR-34c-5p, hsa-miR-4681, hsa-miR-372-5p, hsa-miR-6808-5p, hsa-miR-30d-5p, hsa-miR-575, hsa-miR-489-3p, hsa-miR-340-3p, hsa-miR-3189-3p
